# REPTOR (Repressed by TOR)

Organism: Drosophila melanogaster
Source: TFLink, small- and large-scale evidence

Targets (112):
CG13390-RA sp3 Pgk CG7130 DUBAI bel Mtch Tsp42Eg Mkk4 Muted RpLP0 RpS27 for Pex11 MAPk-Ak2 CG8389 Shc RpL23 Gprk2 CG13501 CG32767 msi fray CG31998 CG13414
moody Hsp83 Cyp6u1 Pdk Mnn1 Deaf1 pkaap CG14965 CG11710 CG3009 JMJD6 Ing5 Fibp PIG-U papi CG8034 Pyroxd1 Nup37 eIF6 msi-RB ZnT63C Pink1 Acsf2 Elp5 Ddx56
Ufc1 MYPT-75D CG34126 ORF1 CG17294 CG13390 Herp MFS18 CG10747 mal Gmd fws CG13531 chn RpL17 mst CG13097 CG7379 RpS12 CG34126-RB ci Dph1 Tmem18 CG1275 CG7099
Vps33B CG5953 CG7071 CG13893 SLIRP2 Ino80 elav eIF2Bbeta rdgC goe Ugalt CG8320 Tsp42El CG1792 atos aqz CG30051-RC RluA-1 crp Fkbp14 CG14968 r2d2 Fur1 CG8892 CG32767-RB
PNPase CG34140 Mkp CG31174 GstE13 CG31998-RA Ufsp1 TRAM CG18128 CAH3 Hex-A CG42699
